# TG(16:0/16:0/18:3(9Z,12Z,15Z))[iso3]

Organism: Homo sapiens
Source: Harmonizome dataset HMDB Metabolites of Enzymes
Set type: metabolite
Association: protein-metabolite associations by manual literature curation
Measurement: association by literature curation

Genes (26):
LIPC, LIPE, MGLL, GPAT3, CEL, MOGAT3, LPL, PNPLA3, LIPG, MOGAT1, PNLIPRP2, PLIN4, LIPF, PNPLA2, PNLIP, DGAT1, PNLIPRP1, MTTP, CES1, PLB1, APOC2, MOGAT2, PNLIPRP3, PNPLA4, P4HB,
DGAT2

Link: http://www.hmdb.ca/metabolites/HMDB10417
